GO term: serine transport
Species: Macaca mulatta
Database: Gene Ontology annotations
Description: The directed movement of L-serine, 2-amino-3-hydroxypropanoic acid, into, out of or within a cell, or between cells, by means of some agent such as a transporter or pore.
Identifier: GO:0032329
Parent terms: is a neutral amino acid transport; is a carboxylic acid transport; is a nitrogen compound transport
Child terms with annotated genes: L-serine transport (2); D-serine transmembrane transport (1); serine import across plasma membrane (1); serine import into mitochondrion (2)
Aspect: biological process
Evidence codes: IBA biological aspect of ancestor; IEA electronic annotation

Genes annotated directly (1):
- SLC38A5 (solute carrier family 38 member 5): involved in, IEA; IBA

Further genes annotated to more specific terms (4):
- SFXN1 (sideroflexin 1)
- SLC7A10 (solute carrier family 7 member 10)
- SLC1A4 (solute carrier family 1 member 4)
- SFXN3 (sideroflexin 3)
